Set: mscs
Species: Homo sapiens
Database: Harmonizome dataset GeneRIF Biological Term Annotations
Set type: biological term
Association: gene-biological term associations from literature-supported statements describing functions of genes
Measurement: association by literature curation

Genes (120):
CHI3L1, HMGB1, NOS3, FPR1, MIR135B, CHRD, CX3CR1, CD74, VEGFA, TNFSF9, ACE2, NFKB1, NOD2, CXCR2, BIRC2, SFRP1, KCNH2, CXCL8, EPO, TNFAIP3, F11R, NFE2L2, CCL20, JAK2, ITGA6,
MAP3K14, NOTCH1, HOXC10, TLR3, CCL25, SMAD2, NOD1, CXCL3, TGFBR1, KDR, MYOC, SOX2, HGF, CCR7, IHH, IL10, HIF1A, SERPINF1, LAMA3, TM4SF1, CFH, CFTR, CIITA, PPARG, MMP2,
HDAC9, NR4A2, PTGS2, ANGPT1, COL2A1, BMPR2, TNF, MC1R, NGFR, POU5F1, TLR4, ICAM1, CD34, PDGFRB, RUNX2, VCAM1, ABL1, ERBB3, FLT4, REST, LGALS1, SLC39A1, CCL5, LEP, EFNB2,
KCNH1, MCAM, MIR16-1, TNFSF10, PODXL, BIRC5, CXCR4, NTF3, ACAN, NR5A2, BDNF, ZNF423, FGF2, FPR2, CD44, NOL3, ROR2, NANOG, KDM6B, CD58, MYC, IFNG, IGF1R, S100A4, IDO1,
ITGB1, MIR143, PTHLH, PDGFRA, TGFB1, CDH2, HLA-G, ROCK1, MRC1, FZD9, CXCL12, FOXP3, FUT4, GATA2, IGF1, TWIST1, IL6, BMP2, SMAD3, FN1
